Disease: Secondary Insomnia
Species: Homo sapiens
Database: DisGeNET, curated associations
UMLS: C0751251
Class: Sign or Symptom

Associated genes (4):
- ADORA2A (adenosine A2a receptor): score 0.30; CTD; 1 papers
- GABRB3 (gamma-aminobutyric acid type A receptor subunit beta3): score 0.30; CTD; 1 papers
- LMX1B (LIM homeobox transcription factor 1 beta): score 0.30; CTD; 1 papers
- MEIS1 (Meis homeobox 1): score 0.30; CTD; 1 papers
